cellular response to pheromone
Saccharomyces cerevisiae S288C, Gene Ontology annotations

Any process that results in a change in state or activity of a cell (in terms of movement, secretion, enzyme production, gene expression, etc.) as a result of a pheromone stimulus.

Identifier: GO:0071444
Synonyms: cellular pheromone response
Parent terms: is a response to pheromone; is a cellular response to chemical stimulus
Child terms with annotated genes: response to pheromone triggering conjugation with cellular fusion (20)
Aspect: biological process
Evidence codes: IDA direct assay; IEA electronic annotation; IGI genetic interaction; IMP mutant phenotype; NAS non-traceable author statement

Genes annotated directly (29):
- ITC1 (Itc1p): involved in, IMP PMID:12624196
- RRI1 (COP9 signalosome catalytic subunit RRI1): involved in, IMP (part of conjugation with cellular fusion) PMID:12446563
- CRZ1 (DNA-binding transcription factor CRZ1): involved in, IMP PMID:9407035; IMP PMID:9407036
- FAR8 (Far8p): involved in, NAS PMID:12588993
- ISW2 (DNA translocase): involved in, IMP PMID:12624196
- PCC1 (chromatin DNA-binding EKC/KEOPS complex subunit PCC1): involved in, IMP PMID:16874308
- FAR11 (Far11p): involved in, NAS PMID:12588993
- FAR3 (Far3p): involved in, NAS PMID:12588993
- PLP1 (Plp1p): involved in, IMP PMID:10749875
- SST2 (GTPase-activating protein SST2): involved in, IMP (part of conjugation with cellular fusion) PMID:2830483
- MIY2 (ubiquitinyl hydrolase 1): acts upstream of or within, IMP (occurs in nuclear envelope; occurs in plasma membrane) PMID:39798877
- CMP2 (calcineurin catalytic subunit A): involved in, IMP (part of conjugation with cellular fusion) PMID:1651503; IEA
- RRI2 (Rri2p): involved in, IGI with SST2 (part of conjugation with cellular fusion) PMID:12446563
- CNA1 (calcineurin catalytic subunit A): involved in, IMP (part of conjugation with cellular fusion) PMID:1651503; IEA
- YJR084W (uncharacterized protein): involved in, IMP (part of conjugation with cellular fusion) PMID:12446563
- FAR10 (Far10p): involved in, NAS PMID:12588993
- FAR7 (Far7p): involved in, NAS PMID:12588993
- DIG1 (Dig1p): involved in, IGI with DIG2 PMID:9094309; IGI with DIG2 PMID:9860980
- ROG3 (Rog3p): involved in, IGI with ROD1 (part of conjugation with cellular fusion) PMID:24820415; IGI with LDB19 (part of conjugation with cellular fusion) PMID:24820415; IMP (part of conjugation with cellular fusion) PMID:24820415
- CSN9 (Csn9p): involved in, IMP (part of conjugation with cellular fusion) PMID:12446563
- PPG1 (putative serine/threonine-protein kinase PPG1): involved in, NAS PMID:12588993
- BAR1 (aspartyl protease BAR1): involved in, IDA (part of conjugation with cellular fusion) PMID:6345506; IMP (part of conjugation with cellular fusion) PMID:7050666
- SUB1 (chromatin-binding transcription coactivator SUB1): involved in, IMP PMID:26837954
- CSI1 (Csi1p): involved in, IMP (part of conjugation with cellular fusion) PMID:12446563
- DIG2 (Dig2p): involved in, IGI with DIG1 PMID:9094309; IGI with DIG1 PMID:9860980
- VPS64 (Vps64p): involved in, NAS PMID:12588993
- STE12 (homeodomain family transcription factor STE12): involved in, IMP PMID:16940175; IMP PMID:7834739
- PLP2 (Plp2p): involved in, IMP PMID:10749875
- CNB1 (calcineurin regulatory subunit B): involved in, IMP (part of conjugation with cellular fusion) PMID:1321337

Complexes and other annotated entities (1):
- PPG1-FAR complex: involved in, NAS PMID:12588993

Further genes annotated to more specific terms (20):
AFB1 AGA1 AGA2 CCW12 CDC24 CDC36 CDC39 DHH1 FAR1 FIG2 FPK1 FUS3 GRR1 KIN82 KSS1 OPY2 SAG1 STE20 STE4 STE7
